Organism: Homo sapiens
Source: miEAA, miRTarBase mature

microRNAs (1):
hsa-miR-744-5p

microRNA set: LYNX1
